# autosomal dominant tubulointerstitial kidney disease 4

Organism: Rattus norvegicus
Source: Rat Genome Database disease ontology annotations
Evidence codes: ISO sequence orthology

An autosomal dominant tubulointerstitial kidney disease characterized by early-onset anemia and increased serum uric acid with a bland urinalysis and without proteinuria that has material basis in heterozygous mutation in the renin gene on chromosome 1q32.

Genes annotated directly (1):
- Ren (renin): ISO from CTD; ISO from OMIM; ISO from ClinVar PMID:16116425

Identifier: DOID:0061119
Synonyms: ADTKD4; early-onset hyperuricemia, anemia, and progressive kidney failure; familial juvenile hyperuricemic nephropathy 2; FAMILIAL JUVENILE HYPERURICEMIC NEPHROPATHY TYPE 2; HNFJ2
Parent terms: is a autosomal dominant tubulointerstitial kidney disease; is a kidney failure; is a anemia
